# CTD-2036P10.3

Organism: Homo sapiens
Source: miEAA, NPInter mature

microRNAs (21):
- hsa-miR-129-2-3p
- hsa-miR-129-5p
- hsa-miR-146b-5p
- hsa-miR-200b-5p
- hsa-miR-200c-3p
- hsa-miR-216a-3p
- hsa-miR-22-3p
- hsa-miR-224-5p
- hsa-miR-320b
- hsa-miR-320c
- hsa-miR-320d
- hsa-miR-340-5p
- hsa-miR-369-3p
- hsa-miR-376c-3p
- hsa-miR-377-3p
- hsa-miR-409-5p
- hsa-miR-410-3p
- hsa-miR-423-5p
- hsa-miR-429
- hsa-miR-539-3p
- hsa-miR-6884-5p
